Thermosipho africanus TCF52B: curated Gene Ontology annotations
Source: UniProt-GOA
Evidence codes: EXP inferred from experiment; ISS sequence or structural similarity

biotin biosynthetic process (biological process, GO:0009102)
- bioF (8-amino-7-oxononanoate synthase): involved in, ISS

plasma membrane (cellular component, GO:0005886)
- murJ (Lipid II flippase MurJ): located in, EXP PMID:28024149

8-amino-7-oxononanoate synthase activity (molecular function, GO:0008710)
- bioF: enables, ISS

glycine C-acetyltransferase activity (molecular function, GO:0008890)
- bioF: enables, ISS

pyridoxal phosphate binding (molecular function, GO:0030170)
- bioF: enables, ISS
